GO term: negative regulation of cortisol biosynthetic process
Species: Gallus gallus
Database: Gene Ontology annotations
Description: Any process that stops, prevents, or reduces the frequency, rate or extent of cortisol biosynthetic process.
Identifier: GO:2000065
Synonyms: negative regulation of cortisol biosynthesis; negative regulation of cortisol formation; negative regulation of cortisol synthesis
Parent terms: is a negative regulation of glucocorticoid biosynthetic process; is a negative regulation of alcohol biosynthetic process; is a regulation of cortisol biosynthetic process
Regulates: negatively regulates cortisol biosynthetic process
Aspect: biological process
Evidence codes: IEA electronic annotation

Genes annotated directly: involved in, IEA (4):
BMP2, BMP5, DKK3, REST
